Organism: Caenorhabditis elegans
Source: Gene Ontology annotations
Aspect: biological process
Evidence codes: IBA biological aspect of ancestor; IEA electronic annotation

Genes annotated directly (4):
- nmrk-1 (Molybdopterin synthase catalytic subunit): involved in, IEA
- moc-1 (MoaB/Mog domain-containing protein): involved in, IEA
- moc-2 (molybdopterin molybdotransferase): involved in, IBA
- lin-46 (MoeA N-terminal and linker domain-containing protein): involved in, IEA

Further genes annotated to more specific terms (5):
F49H6.5 moc-3 moc-5 moc-6 mocs-1

GO term: molybdopterin cofactor biosynthetic process
The chemical reactions and pathways resulting in the formation of the molybdopterin cofactor (Moco), essential for the catalytic activity of some enzymes, e.g. sulfite oxidase, xanthine dehydrogenase, and aldehyde oxidase. The cofactor consists of a mononuclear molybdenum (Mo-molybdopterin) or tungsten ion (W-molybdopterin) coordinated by one or two molybdopterin ligands.
Identifier: GO:0032324
Synonyms: molybdopterin cofactor anabolism; molybdopterin cofactor synthesis
Parent terms: is a molybdopterin cofactor metabolic process; is a organophosphate biosynthetic process
Child terms with annotated genes: Mo-molybdopterin cofactor biosynthetic process (9)
